# TLX3 (T cell leukemia homeobox 3)

Organism: Homo sapiens
Source: ChEA3 tissue library, prostate
Content: genes co-expressed with the factor in samples of this tissue

Co-expressed genes (300):
HTR3E, CNR1, GUCA1A, RGS13, TUBB2B, IRAG2, ALKAL1, GNAT3, TRPM5, GNG13, HEPACAM2, DRD5P2, DRD5, DRD5P1, RGS21, BMX, CNPY1, HMX3, AVIL, CH17-13I23.2, POU2AF2, MATK, KCNJ4, IGHV5-78, CPB1,
CORO2B, PRSS29P, SPIB, POU2F3, BNIP5, HMX2, UBE2QL1, OLIG1, NKAIN1P1, PSD2, LIN28B, KCNB2, NOXO1, CNTN6, RP11-330H6.5, HLA-DPB2, RP11-546B8.6, IL17RB, PIK3R5, SH2D6, MYBPC2, LZTS1, DGKI, ALOX5, CHAT,
AVPR2, DAZ2, ATP2A3, RP11-118B18.3, CRB3P1, KCNIP4, SCN3A, HCK, USP41P, APOBEC1, DPYSL5, CCL25, TMEM108, COL9A3, DPYSL3, RCOR2, HOXC5, MFNG, BIK, GFI1B, TSPAN12, NCF4, FADS2B, DMRTB1, OLIG2,
TUBA1A, RBM38, RP11-529A4.12, PLA2G4A, KCNH3, OPCML, CCNP, TAMALIN, USH1C, PDE2A, ARHGAP4, HOXA2, RAB33A, OGDHL, UCP2, HOXC10, PLCB2, TTYH1, ALPK3, ZNF804A, NMU, ISM2, GRIK2, RSPO4, MYCN,
MIR9-1HG, CENPV, DCLK2, OVOL3, NEUROG1, CRYBB1, H1-9P, TAGLN3, PDCL2, ST6GALNAC5, ARNT2, NRTN, CALHM1, DAZ1, ARHGEF19, CORO7, SOX2, IGHVII-60-1, HOXC11, TLR9, RBFOX1, DIRAS2, HOXA4, RP11-540B6.2, DNAI2,
FBLL1, CMAHP, IGKV3D-7, AC006539.2, VMA22, ALLC, RP5-1187M17.10, KCNH2, ACTG1P22, WSCD1, MRPS35P3, UBTFL1, INSM1, RP11-448K10.1, LIMD2, PROM1, VAV1, GLP1R, RP11-345F18.1, SPSB4, ARL9, CBLN1, SMTNL2, KLHDC7A, CBFA2T3,
INTS6L, SHISAL2B, SERPINF2, PIMREG, REC8, CSK, IL33, GPC2, RP11-165D20.1, LANCL3, SVOPL, SLC18A3, YWHABP1, ASCL2, LINGO1, CXXC5, HSPA2, KCNG2, PLEKHG7, OLIG3, RP11-313C15.2, HAP1, CNIH2, CASP6, CERK,
DLL3, PCBP4, RP11-358N4.3, ZNF602P, SULT4A1, HPGDS, RP1-302G2.5, STK11IP, HOXA1, RP11-540B6.3, GOLGA7B, LTO1P1, SLC6A7, COXFA4L2, HERC2P10, RP11-651P23.2, ABCB9, CEACAM19, TEX44, AL121657.4, RPL29P11, PLEKHJ1, RP5-966M1.5, RGS14, RASSF6,
AB019438.66, SUCNR1, RP11-501M7.1, MACROH2A2, RP11-432B6.1, LRRC56, AC132008.1, CENPUP2, NUS1P2, HOXC4, RP11-588L15.1, HTR3C, TRIM53AP, CTB-2L9.1, RPS26P21, MTCO3P9, ADORA1, RP11-616M22.9, LTC4S, ACTG1P18, RP1-130G2.1, TIMD4, RP11-798K23.5, AC007679.4, PLAC8L1,
PROX1, RP11-392O18.2, RP11-281O15.7, SEPHS2P1, RPL7P18, NHLH2, RPS20P4, RP11-333E13.2, CLIC5, RP11-763B22.7, LARP1P1, CTD-2195M15.1, HESX1, CTD-2015H6.2, ENPP7P11, CLEC17A, RP11-481A20.8, XCL1, ENO3, TMPRSS6, RP11-446H18.1, OR13A1, RP9P, CLPSL2, FOSL1P1,
TMEM171, AC010468.1, RP11-863K10.4, ARMCX2, BTN1A1, HCN4, AFP, KRT8P30, ZNF732, TCP11X2, KIT, CYRIA, CSF2RB, BOLA2P3, ME3, CLPSL1, SAXO5, NRG2, APBA2, AC072052.7, RP11-395C3.1, OLFM3, AC013429.4, TUBB3P1, CTD-2290C23.1,
AC093166.1, PRL, RP11-148O7.2, DDTP1, RP11-359H3.1, CFAP144P2, DEFT1P, TRBJ2-3, MTCO1P5, AC100821.1, TRBV7-7, TMPRSS5, RP11-492M19.3, YR211F11.2, HMGB3P3, RPL34P17, RP11-12N13.1, TAS1R3, IGKV2D-30, RPL7L1P8, IGKV5-2, RP11-87N24.1, KB-1073A2.1, RP5-1003J2.4, OR6K5P
